Organism: Homo sapiens
Source: miEAA, miRTarBase mature

microRNAs (5):
- hsa-miR-328-3p
- hsa-miR-130b-3p
- hsa-miR-19b-3p
- hsa-miR-340-5p
- hsa-miR-93-5p

microRNA set: BTBD10
